Organism: Homo sapiens
Source: Probes & Drugs

Targets (4):
- SLC6A2 (solute carrier family 6 member 2): cellular pActivity 6.54
- SLC6A4 (solute carrier family 6 member 4): cellular pActivity 6.21
- SLC6A3 (solute carrier family 6 member 3): cellular pActivity 5.19
- HTR1A (5-hydroxytryptamine receptor 1A): biochemical pActivity 7.04

Compound: PD179754
